Disease: Becker muscular dystrophy
Species: Homo sapiens
Database: Rat Genome Database disease ontology annotations
Description: A muscular dystrophy that involves slowly worsening muscle weakness of the legs and pelvis, and has material basis in X-linked recessive inheritance of mutation in the dystrophin gene on chromosome Xp21.
Identifier: DOID:9883
Synonyms: Becker's muscular dystrophy; benign congenital myopathy; benign pseudohypertrophic muscular dystrophy; BMD; muscular dystrophy, Becker type; pseudohypertrophic progressive muscular dystrophy, Becker type
Parent terms: is a muscular dystrophy
Evidence codes: IAGP association of genotype and phenotype; ISS sequence or structural similarity

Genes annotated directly (1):
- DMD (dystrophin): IAGP from ClinVar; IAGP from OMIM; IAGP from ClinVar PMID:11241855; 51 more
